GO term: post-anaphase array microtubule
Species: Schizosaccharomyces pombe
Database: Gene Ontology annotations
Description: Any microtubule that is part of a post-anaphase microtubule array.
Identifier: GO:1905759
Synonyms: microtubule of PAA; microtubule of post-anaphase array; microtubule of post-anaphase microtubule array; microtubuli of PAA; microtubuli of post-anaphase array; microtubuli of post-anaphase microtubule array
Parent terms: is a microtubule; part of post-anaphase microtubule array
Child terms with annotated genes: post-anaphase array microtubule end (1)
Aspect: cellular component
Evidence codes: IDA direct assay

Genes annotated directly (2):
- ase1 (antiparallel microtubule cross-linking factor Ase1): is active in, IDA PMID:15689489
- tip1 (CLIP170 family protein Tip1): is active in, IDA (existence overlaps mitotic M phase) PMID:11007487

Further genes annotated to more specific terms (1):
- mal3 (microtubule-binding protein Mal3)
